# atrophy of testis

Organism: Homo sapiens
Source: Alliance of Genome Resources disease annotations
Evidence codes: IEA electronic annotation

Associated genes (1):
- BRCA2 (BRCA2 DNA repair associated): implicated via orthology, IEA based on Brca2 (Rno)

Identifier: DOID:11994
Parent terms: is a testicular disease
